Organism: Mus musculus
Source: miEAA, miRTarBase mature

microRNAs (1):
mmu-miR-15a-5p

microRNA set: Atg14
